secretory vesicle
Dictyostelium discoideum, Gene Ontology annotations

A cytoplasmic, membrane bound vesicle that is capable of fusing to the plasma membrane to release its contents into the extracellular space.

Identifier: GO:0099503
Parent terms: is a cytoplasmic vesicle
Child terms with annotated genes: secretory granule (13); exocytic vesicle (1)
Aspect: cellular component
Evidence codes: IBA biological aspect of ancestor

Genes annotated directly (3):
- DDB_G0268686 (hypothetical protein): is active in, IBA
- DDB_G0270062 (hypothetical protein): is active in, IBA
- DDB_G0279583 (hypothetical protein): is active in, IBA

Further genes annotated to more specific terms (14):
- DDB_G0276897 (PhoPQ-activated pathogenicity-related protein)
- DDB_G0283001 (hypothetical protein)
- DDB_G0292096 (hypothetical protein)
- dia2 (hypothetical protein)
- limC (LIM-type zinc finger-containing protein)
- ndkC-1 (NDP kinase)
- ndkC-2 (NDP kinase)
- p17 (hypothetical protein)
- ponC1 (ponticulin-related protein)
- ponC2 (ponticulin-related protein)
- ponC3 (ponticulin-related protein)
- ponC4 (ponticulin-related protein)
- ponC5 (ponticulin-related protein)
- sec1 (Sec1-like family protein)
